# very-long-chain fatty acyl-CoA dehydrogenase activity

Organism: Mus musculus
Source: Gene Ontology annotations
Aspect: molecular function
Evidence codes: IBA biological aspect of ancestor; IEA electronic annotation; ISO sequence orthology; ISS sequence or structural similarity

Catalysis of the reaction: a very-long-chain 2,3-saturated fatty acyl-CoA + H+ + oxidized [electron-transfer flavoprotein] = a very-long-chain (2E)-enoyl-CoA + reduced [electron-transfer flavoprotein]. A very long-chain fatty acid has an aliphatic tail containing more than 22 carbons.

Genes annotated directly (4):
- Acad11 (acyl-Coenzyme A dehydrogenase family, member 11): enables, IEA; ISO
- Acadl (acyl-Coenzyme A dehydrogenase, long-chain): enables, IEA
- Acadvl (acyl-Coenzyme A dehydrogenase, very long chain): enables, IEA; ISS; IBA; ISO
- Acad9 (acyl-Coenzyme A dehydrogenase family, member 9): enables, IEA; ISO

Identifier: GO:0017099
Synonyms: very long-chain-acyl-CoA dehydrogenase activity; very-long-chain acyl-CoA dehydrogenase activity
Parent terms: is a acyl-CoA dehydrogenase activity
